excitatory synapse
Caenorhabditis elegans, Gene Ontology annotations

A synapse in which an action potential in the presynaptic cell increases the probability of an action potential occurring in the postsynaptic cell.

Identifier: GO:0060076
Parent terms: is a synapse
Aspect: cellular component
Evidence codes: IBA biological aspect of ancestor; IDA direct assay

Genes annotated directly (5):
- cha-1 (Choline O-acetyltransferase): located in, IDA PMID:18041778
- eat-4 (Major facilitator superfamily (MFS) profile domain-containing protein;putative vesicular glutamate transporter eat-4): is active in, IBA
- unc-17 (Vesicular acetylcholine transporter unc-17): located in, IDA PMID:18041778
- vglu-2 (Major facilitator superfamily (MFS) profile domain-containing protein): is active in, IBA
- vglu-3 (putative vesicular glutamate transporter vglu-3): is active in, IBA
